Gene list: ZFP42
Species: Homo sapiens
Database: Enrichr library Transcription Factor PPIs
Set type: proteins that physically interact with the named protein or belong to its complex

Genes (20):
DPF2, EED, EWSR1, NACC1, POU5F1, PRMT1, RAI14, RING1, RLIM, RNF2, RYBP, SMARCAD1, SMARCC1, TRIM28, TSIX, UBC, WAPL, WDR18, YAF2, YY1
